# presynapse assembly

Organism: Homo sapiens
Source: Harmonizome dataset GO Biological Process Annotations 2025
Set type: biological process
Association: gene-biological process associations from curated gene annotations
Measurement: association by literature curation

Genes (17):
CORIN, WNT7A, DVL1, PCLO, IL1RAPL1, NLGN4Y, PTPRD, NLGN1, PTEN, WNT5A, FZD1, NRXN1, BSN, NLGN2, NLGN4X, NLGN3, WNT3A

Link: http://amigo.geneontology.org/amigo/term/GO:0099054
